# congenital neutropenia-myelofibrosis-nephromegaly syndrome

Organism: Homo sapiens
Source: GenCC gene-disease validity submissions

Genes (1):
- VPS45 (vacuolar protein sorting 45 homolog): strong (autosomal recessive, Labcorp Genetics (formerly Invitae)) PMID:23599270 PMID:23738510; supportive (autosomal recessive, Orphanet) PMID:23738510; strong (autosomal recessive, PanelApp Australia) PMID:23599270 PMID:23738510; moderate (autosomal recessive, Natera)

Identifier: MONDO:0014118
